# chemical homeostasis

Organism: Drosophila melanogaster
Source: Gene Ontology annotations
Aspect: biological process
Evidence codes: IEA electronic annotation

Any biological process involved in the maintenance of an internal steady state of a chemical.

Genes annotated directly (1):
- Drip (drip): involved in, IEA

Further genes annotated to more specific terms (292):
ABCB7, Acbp2, Actbeta, Adck1, Adck5, AdipoR, Ae2, AGBE, Akh, AkhR, Akt, Ald1, amon, Amt, anne, Aps, AQP, Asph, Atf3, Atox1, ATP7, Atpalpha, ATPCL, Best1, BI-1,
bmm, boss, Calx, Catsup, CG10470, CG10481, CG1090, CG11069, CG11367, CG11703, CG11825, CG11975, CG12061, CG12376, CG13077, CG13078, CG13223, CG14036, CG14671, CG14743, CG14744, CG14757, CG16935, CG17167, CG17593,
CG17841, CG1840, CG2121, CG2901, CG30377, CG3078, CG33310, CG33672, CG33722, CG33932, CG42542, CG42638, CG4704, CG4928, CG5157, CG5250, CG5348, CG5421, CG6230, CG6908, CG7194, CG7536, CG8093, CG8112, CG8399,
CG9592, CG9674, chico, Cib2, Cisd2, CkIalpha, ClC-a, ClC-c, Cln3, Cpn, CPT2, Ctr1A, Ctr1B, cue, CYLD, Dark, DAT, daw, Desat1, dob, Dop1R1, Dop1R2, EcR, Egm, emei,
EMRE, Eno, ey, FASN1, Fatp1, fbl, Fer1HCH, Fer2LCH, Fer3HCH, fh, Fitm, foi, foxo, ftz-f1, Gapdh2, gig, GLaz, Glut1, Gnmt, GPHR, Grx1, Grx3, GstE14, hep, Hex-A,
Hex-C, Hex-t1, Hex-t2, hll, Hnf4, hppy, Hr96, Ilp2, Ilp5, ine, InR, iPLA2-VIA, Ire1, Irp-1A, Irp-1B, IscU, ITP, Itpr, Jabba, JhI-21, JYalpha, ktub, Lamtor1, Lkb1, Lnk,
lovit, Lpin, LpR1, Lst, Lztr1, mag, Mco3, Mco4, MCU, meep, Men-b, mfrn, MICU1, MICU3, mir-bft, mir-iab-8, MME1, Mondo, Mvl, Myc, Nach, Nckx30C, Ndae1, Nhe1, Nhe2,
Nhe3, NLaz, Nmdar1, Npc1a, Npc1b, Npc2a, nrv1, nrv2, nrv3, Oamb, Ogdh, ORMDL, Pdfr, Pdzd8, Pepck1, Pepck2, Pfk, Pgd, Pgi, Pi3K92E, PK1-R, PMCA, Ppat-Dpck, Ppcs, Psn,
ptc, Pten, puml, put, PXo, PyK, Rab1, Rbcn-3A, Rbcn-3B, Rh50, Rheb, RyR, S6k, Sap-r, scaf6, Scox, Seipin, SelG, SERCA, sesB, shop, Sik3, sima, sit, Slc45-1,
slif, Smox, Smvt, Snapin, SNF4Agamma, Snmp1, snz, SPoCk, SREBP, Stim, Sumo, sut3, svp, Syx5, TBC1d7, teq, THADA, Torsin, Tpi, trbl, trp, Trpgamma, trpl, Trpm, Trpml,
Tsc1, Uba1, uex, unc80, up, VGlut, Vha100-1, Vha100-2, Vha100-3, Vha100-4, Vha100-5, Vha16-1, Vha16-2, Vha16-3, Vha16-4, Vha16-5, Vha36-1, Vha36-2, Vha36-3, Vha55, Vha68-1, Vha68-2, VhaAC39-1, VhaAC39-2, VhaAC45,
VhaAC45RP, VhaSFD, wash, Wdr24, wfs1, Wnk, wrd, Zip42C.1, Zip71B, Zip99C, ZnT33D, ZnT35C, ZnT49B, ZnT63C, ZnT77C, ZnT86D, zyd

Identifier: GO:0048878
Parent terms: is a homeostatic process
Child terms with annotated genes: carbohydrate homeostasis (57); monoatomic ion homeostasis (154); intracellular chemical homeostasis (164); lipid homeostasis (79); inorganic ion homeostasis (123); multicellular organismal-level chemical homeostasis (6)
